Shewanella putrefaciens: curated Gene Ontology annotations
Source: UniProt-GOA
Evidence codes: IPI physical interaction; ISS sequence or structural similarity

periplasmic space (cellular component, GO:0042597)
- merP (Mercuric transport protein periplasmic component): located in, ISS

mercury (II) reductase (NADP+) activity (molecular function, GO:0016152)
- merA (Mercuric reductase): enables, ISS

protein binding (molecular function, GO:0005515)
- mtrC (Deca-heme c-type cytochrome): enables, IPI with UniProtKB:Q8EG35 PMID:20018742
